ORMDL2 (Homo sapiens): relations recorded in MSigDB transcription factor motif sets

ORMDL2 has its expression controlled by ATF2; CEBPD; CREB1; ETS2; FOXM1; MYB; NFIL3; NKX2-1; SP1; TCF3; ZEB1.